# histone H3K9me2 methyltransferase activity

Organism: Danio rerio
Source: Gene Ontology annotations
Aspect: molecular function
Evidence codes: IEA electronic annotation; ISS sequence or structural similarity

Catalysis of the reaction: N6,N6-dimethyl-L-lysyl9-[histone H3] + S-adenosyl-L-methionine = H+ + N6,N6,N6-trimethyl-L-lysyl9-[histone H3] + S-adenosyl-L-homocysteine. This reaction is the addition of a single methyl group to the dimethylated lysine residue at position 9 of histone H3, producing histone H3K9me3.

Genes annotated directly (4):
- setdb1a (SET domain bifurcated histone lysine methyltransferase 1a): enables, IEA; ISS
- setdb1b (SET domain bifurcated histone lysine methyltransferase 1b): enables, IEA; ISS
- setdb2 (SET domain bifurcated histone lysine methyltransferase 2): enables, IEA; ISS
- suv39h1a (SUV39H1 histone lysine methyltransferase a): enables, IEA

Identifier: GO:0140947
Synonyms: histone dimethyl-lysine(H3K9) N-methyltransferase activity (H3-K9 specific); histone H3K9me2 methylase activity
Parent terms: is a histone H3K9 methyltransferase activity
